GO term: lipid homeostasis
Species: Xenopus laevis
Database: Gene Ontology annotations
Description: Any process involved in the maintenance of an internal steady state of lipid within an organism or cell.
Identifier: GO:0055088
Parent terms: is a chemical homeostasis
Child terms with annotated genes: acylglycerol homeostasis (2); sterol homeostasis (2)
Aspect: biological process
Evidence codes: ISS sequence or structural similarity

Genes annotated directly (1):
- fitm2.L (fat storage-inducing transmembrane protein 2 L homeolog): acts upstream of or within, ISS

Further genes annotated to more specific terms (3):
lamtor1.S, ldah.L, nr1h4.L
